# Hemoglobin Lepore-beta-thalassemia syndrome ORPHA:330032

Organism: Homo sapiens
Source: Enrichr library Orphanet Augmented 2021
Set type: genes associated with a disease
Resource: http://www.orphadata.org/

Genes (100):
PPBP, CYBB, S100A8, CXCR1, HEMGN, GFI1B, CX3CR1, FCER1A, SLC4A1, CXCR2P1, HBD, FPR1, SLFN14, CLC, DEFA3, TAL1, FCGR2A, HK3, FCGR3A, CSF3R, LILRA1, ALAS2, CD300A, DEFA1B, HBG1,
FGR, HBB, NCF4, S100A12, CA1, GATA1, BTK, RNASE2, IGHD, CLEC12A, TSPAN32, EPB42, GRAP2, DEFA4, RGS18, P2RY13, ADGRG3, ADGRE3, TYROBP, HBA1, KLRF1, MYO1F, GZMH, CXCR2, TREML1,
FCN1, LST1, PF4, GAPT, C1orf162, SELP, PLEK, AIF1, IFIT1B, HBA2, MNDA, LRRC25, LY6G6F, DEFA1, GNLY, CEACAM3, FCGR3B, PROK2, ITGAM, HCK, GYPB, FPR2, KLF1, SIGLEC9, CR1,
BIN2, DPEP2, CFP, LCP2, CLEC1B, HBG2, SPI1, NKG7, CD300LF, P2RX1, IL18RAP, DOK2, AHSP, RASGRP4, NFE2, LILRB2, CD244, FCER1G, CEACAM4, C11orf21, CTSW, GP9, HBM, C3orf86P, PADI4
